Organism: Homo sapiens
Source: Gene Ontology annotations
Aspect: biological process
Evidence codes: IEA electronic annotation; ISS sequence or structural similarity

Genes annotated directly (2):
- CITED2 (Cbp/p300 interacting transactivator with ED-rich tail 2): involved in, ISS; IEA
- WT1 (WT1 transcription factor): involved in, ISS

Further genes annotated to more specific terms (10):
SULF1, BMP2, BMP4, ROBO1, GATA5, SIX1, POU5F1, DKK1, ROBO2, MESP1

GO term: regulation of animal organ formation
Any process that modulates the rate, frequency or extent of animal organ formation. Organ formation is the process pertaining to the initial formation of an organ from unspecified parts. The process begins with the specific processes that contribute to the appearance of the discrete structure, such as inductive events, and ends when the structural rudiment of the organ is recognizable, such as a condensation of mesenchymal cells into the organ rudiment.
Identifier: GO:0003156
Parent terms: is a regulation of animal organ morphogenesis
Regulates: regulates animal organ formation
Child terms with annotated genes: organ induction (9); regulation of prostatic bud formation (1)
